Organism: Homo sapiens
Source: Enrichr library Rare Diseases GeneRIF Gene Lists
Set type: genes associated with a disease
Resource: https://www.ncbi.nlm.nih.gov/gene/about-generif

Genes (32):
CACNA1D MIR98 KCNJ11 CXCR4 FXYD2 PPP1R13L HLA-DQB1 GATA6 ABCC8 NLRP5 EIF2AK3 PTF1A CXCL12 HYMAI NEUROD1 FUT4 PTPRC CDKN1C HNF1B INS HNF4A MECP2 TNDM ZACN GCK
CD34 ZFP57 KCNQ1OT1 PLAGL1 PCBD1 SLC2A2 PDX1

Gene set: Diabetes mellitus transient neonatal
